# peroxisomal importomer complex

Organism: Xenopus tropicalis
Source: Gene Ontology annotations
Aspect: cellular component
Evidence codes: IBA biological aspect of ancestor

A protein complex responsible for transporting proteins into the peroxisomal matrix. An example of this complex is Pex14 found in S. cerevisae which has 9 core components and 12 transient interaction partners.

Genes annotated directly (2):
- pex13 (peroxisomal biogenesis factor 13): part of, IBA
- pex12 (peroxisomal biogenesis factor 12): part of, IBA

Identifier: GO:1990429
Synonyms: peroxisomal import pore; peroxisomal protein import machinery
Parent terms: is a transporter complex
